Organism: Rattus norvegicus
Source: miEAA, miRTarBase mature

microRNAs (1):
rno-miR-7a-5p

microRNA set: Dhcr24
